FAM169A (Homo sapiens): relations recorded in curated interaction databases

FAM169A interacts with APEX1 (BioGRID) [PMID 34079125]; APOA1 (IntAct/BioGRID) [PMID 15174051]; CANX (IntAct/BioGRID) [PMID 29568061]; CKAP4 (BioGRID) [PMID 34079125]; ELOVL5 (BioGRID) [PMID 34079125]; EMD (BioGRID) [PMID 34079125]; FZR1 (BioGRID) [PMID 33306668]; H2BC10 (IntAct/BioGRID) [PMID 25281560, 34079125]; H2BC4 (IntAct/BioGRID) [PMID 25281560, 34079125]; H2BC6 (IntAct/BioGRID) [PMID 25281560, 34079125]; H2BC7 (IntAct/BioGRID) [PMID 25281560, 34079125]; H2BC8 (IntAct/BioGRID) [PMID 25281560, 34079125]; H3C1 (BioGRID) [PMID 36089195]; H3C10 (BioGRID) [PMID 36089195]; H3C11 (BioGRID) [PMID 36089195]; H3C12 (BioGRID) [PMID 36089195]; H3C2 (BioGRID) [PMID 36089195]; H3C3 (BioGRID) [PMID 36089195]; H3C4 (BioGRID) [PMID 36089195]; H3C6 (BioGRID) [PMID 36089195]; H3C7 (BioGRID) [PMID 36089195]; H3C8 (BioGRID) [PMID 36089195]; INHBE (IntAct/BioGRID) [PMID 28514442, 33961781]; LMNA (IntAct/BioGRID) [PMID 22412018, 29568061, 32344865, 34079125]; LMNB1 (IntAct/BioGRID) [PMID 32296183, 34079125].
FAM169A interacts with LRRC59 (BioGRID) [PMID 34079125]; MTMR9 (IntAct/BioGRID) [PMID 32296183]; NAA40 (BioGRID) [PMID 33916271]; NUP155 (BioGRID) [PMID 34079125]; NUP43 (BioGRID) [PMID 37689310]; PARP1 (BioGRID) [PMID 34079125]; PTPN1 (BioGRID) [PMID 32877691]; RAC1 (BioGRID) [PMID 31871319]; RCOR1 (BioGRID) [PMID 33961781]; RHOF (BioGRID) [PMID 31871319]; RHOG (BioGRID) [PMID 31871319]; SEC61B (BioGRID) [PMID 32788342, 34079125]; SEC62 (BioGRID) [PMID 34079125]; SSR1 (BioGRID) [PMID 34079125]; TMPO (BioGRID) [PMID 34079125]; TMT1A (BioGRID) [PMID 34079125]; VIRMA (BioGRID) [PMID 29507755]; ZNF330 (BioGRID) [PMID 34079125]; ZRANB1 (BioGRID) [PMID 35944360].